Compound: PD059858
Species: Homo sapiens
Database: Probes & Drugs

Targets (8):
- ALOX15 (arachidonate 15-lipoxygenase): biochemical pActivity 4.9
- CYP3A4 (cytochrome P450 family 3 subfamily A member 4): biochemical pActivity 4.9
- LEF: biochemical pActivity 4.5
- LMNA (lamin A/C): biochemical pActivity 4.85
- MAPT (microtubule associated protein tau): biochemical pActivity 4.7
- NOS1 (nitric oxide synthase 1): biochemical pActivity 4.5
- NOS2 (nitric oxide synthase 2): inhibitor; biochemical pActivity 4.7
- NOS3 (nitric oxide synthase 3): inhibitor
